# small lymphoid organs

Organism: Mus musculus
Source: Mouse Genome Informatics, Mammalian Phenotype annotations of single-gene genotypes

reduced size of lymphatic tissues

Genes whose perturbation gives this phenotype (2):
- Myc (Myc proto-oncogene, bHLH transcription factor): Myc<tm1Atp>/Myc<+> PMID:11742404
- Prkdc (protein kinase, DNA activated, catalytic polypeptide): Prkdc<scid>/Prkdc<scid> PMID:6823332; Prkdc<tm1.1Bpcc>/Prkdc<tm1.1Bpcc> PMID:21482716

Further genes annotated to more specific terms (14):
Polm Rassf5 Traf2 Rab13 Sgpl1 Was Mirc33 Fus Fubp1 Fads2 Sash3 Eef1a2 Dcun1d1 Rev1

Identifier: MP:0000687
Parent terms: is a abnormal lymph organ size
Child terms with annotated genes: lymphoid hypoplasia (16)
